# FOXD1 (forkhead box D1)

Organism: Homo sapiens
Source: ChEA3, GTEx co-expression library
Content: the 300 genes whose expression follows the factor's most closely across GTEx samples

Co-expressed genes (300):
STEAP1B, LINC01204, DCBLD2, HMGA2, LINC02454, LINC00517, GPX8, IGF2BP2, RPSAP52, LINC00941, TRAM2, NT5E, MYOSLID, INSYN2B, ULBP3, LOXL2, RFX8, CALU, HS3ST3A1, GAS6-DT, MME, FGF5, ADAMTS6, LINC00619, IKBIP,
LINC01117, FZD2, COL6A3, CD109, KDELR3, TNPO1-DT, MPP4, ADAMTSL1, PCDHGA11, FRMD6, RCN1, VGLL3, DKK1, ANXA2, RAI14, ADAM9, WNT5A, ARSJ, NECTIN3, LOX, LINC01119, PLOD3, STEAP1, EIF2AK4, EMC1,
LINC00525, RCN3, FOXC2-AS1, PCDHGB4, FKBP10, FBN1, LGALS1, SRGAP1, ULBP1, LINC00595, YIPF5, TPBG, LINC01111, CMKLR2, DSEL, AXL, WNT5B, OR7E12P, TWIST1, CCBE1, FAP, TNFRSF10D, GPR176, PLOD2, HOXC8,
GNAS-AS1, CLEC11A, HTR7P1, POGLUT2, DOCK7, COL1A2, XPOT, IGF2BP3, HAS2, TMX3, LNCTAM34A, LINC00707, EXT2, FN1, KCNK2, GNPNAT1, HERC4, SNAI2, SNAPC1, GARS1, IFNE, CLMP, LAMA4, PCOLCE, SEPTIN11,
CHML, BRIX1, SLC35B2, GOPC, ABL2, SPRY4-AS1, TGFBI, ASCC3, BCL2L2-PABPN1, SWINGN, KIF23, PAPPA, LINC01085, YY2, LINC00601, PLOD1, P3H1, DIRC1, LINC01465, TWIST2, TAF1B, PCDH18, COL5A2, SMURF2, TNPO1,
EDA2R, PRKD1, LINC02015, C8orf48, GTF2H3, LNCOG, ALDH1L2, LINC00960, TPM4, EPRS1, MIR221, PRR16, PSG1, ZNHIT6, LINC01775, IGF2BP1, MIR199A2, CXCL5, AGAP2-AS1, HOXC6, LINC01426, CDK15, TRNP1, GREM1, KIRREL1,
RDUR, FANCB, GNB4, RUNX2, FGF2, LINC01483, HOXC-AS3, CITED2, FKBP14, LINC02915, ANXA5, FKTN, LINC01960, LINC00607, MTAP, ITGB1, UXS1, PIMREG, SPIN2A, SPDL1, CHAMP1, LINC03124, ZZZ3, HOXC-AS2, EVC,
TICAM2, PTX3, ADAM10, SBF2, MIR4527HG, RPL13AP20, DSE, PODNL1, CCDC80, CKAP4, RIMOC1, PRKDC, FBN2, TIGD6, TMSB10, KIF20A, TRAM1, RUVBL1, FAT1, HIF1A-AS1, PTGFR, TSSC2, MYOF, CSNK1G3, POFUT1,
OR1J4, RECK, HMGA1, CTHRC1, PCDHGA12, FSTL1, COL1A1, IARS1, PSG5, MT1L, VASN, ECT2, TENM3, RASAL2-AS1, LY6K, CUL4B, LINC01910, LINC02104, PTCHD4, CENPI, RECQL, DTYMK, ZNF311, ZNF501, HIF1A,
UTP25, VIRMA, APCDD1L-DT, DEPDC1, DEPDC1-AS1, SERPINE1, DNAJC13, INSC, TARS1, C6orf120, SNX6, NID2, KLHL9, ADAM12, RRAS2, AZI2, MGAT2, RIC8A, MXRA8, DCAF13, PRIM2, CHEK2, GDF5, EPG5, GTF2H1,
BNC2-AS1, TFPI2, GXYLT1, BICC1, LMNB2, LNCAROD, OR1Q1, LAMC1, SUCLG2-DT, LINC00519, OPN3, EVA1B, ABCE1, RHBDD1, EIF2S2, FCF1, KITLG, P3H4, MED1, NAV3, PHAX, ITGBL1, FAF2, SLC1A5, ZSCAN20,
KCTD9, ZNF578, CNIH1, WASHC5, SERPINE2, LYRM4-AS1, CAV1, GANAB, PCDHGA7, PWP1, TRMT5, SP2-AS1, ULBP2, SHOX2, DCBLD1, SSB, CHEK1, TMEM119, XPC, EHBP1, PLEC, ITPRIPL2, CKAP2L, SKA3, ARSK
